Organism: Homo sapiens
Source: ChEA3 tissue library, adipose
Content: genes co-expressed with the factor in samples of this tissue

Co-expressed genes (300):
FOSL2, SOCS3, PPRC1, SERTAD1, CSRNP1, SBNO2, JUNB, GADD45B, ADAMTS4, ADAMTS1, PLK3, SLC2A3, CHSY1, SLC25A25, DDX21, RRP12, MCL1, C11orf91, ARID5A, PPP1R15B, ELL, DUSP1, NR4A1, PIM1, MIDN,
GPRC5A, NFIL3, TRIB1, C11orf96, S1PR3, PPP1R15A, ITPKC, NR4A3, SLFNL1, FOSB, LMNA, CRISPLD2, LDLR, GFPT2, RPL4P6, RP11-274J7.3, CXCL2, RPS16P5, RPL3P6, DUSP5, KDM6B, TAF4B, NOLC1, ZFP36, NFKBIZ,
SLC7A5P1, DYNLT4, CTD-2036J7.1, SEMA4A, EGR3, EID3, HOMER1, RPS20P15, PLAUR, RP11-745A24.1, ABL1, DHX37, RP5-916O11.3, CHD1, MARK2P8, KLF4, BHLHE40, DOT1L, SELE, RPL12P31, UBE2CP3, ADAMTS9, NAMPT, RFX2, BACH1,
ZNF460, PLSCR2, SLC4A7, C3orf36, THBD, EIF4A3, SLC39A14, UAP1, IER2, ITPRIP, ARRDC4, UGDH, BANF1P1, GATA6, SIK1, RP11-16E23.4, MAT2A, CCL2, ZBTB21, SH2B2, C2CD4B, URB1, CH25H, CEBPD, THBS1,
RP11-631M6.3, SGK1, ARC, PANX1, IL1RAP, PDCD1, RP1-47A17.1, ARL5B, GLIS3, HBEGF, VMP1, AC096921.2, RP11-486B10.4, IL36R, TP53BP2, DUSP2, MFSD2A, LETM2, TASOR2, UGCG, MT1E, RP11-384A12.1, ZBED4, RP11-86K22.1, TVP23CP1,
SPATA2L, DHX34, RP11-43D4.2, CBARP, IPO4, POLR3D, SHB, ETS2, JUN, QRFP, AKR7A2P1, BLZF2P, PPAN, NNMT, RPL21P23, CDH19, LONRF3, SGMS2, DLC1, ATF3, CEMIP2, RP11-254B13.4, RELB, SLC25A44, GCN1,
FOSL1, NPHP4, GATAD2A, ATAD3B, IL1R1, CCN1, TXLNA, RRBP1, NR4A2, RELT, CTDP1, MFHAS1, URB2, IL4R, ARID5B, RP11-142L1.3, NXT1, ELL2, RLIM, PDCD11, FER1L4, TLNRD1, UCK2, TGIF1, JMJD6,
ITGA5, USP36, PGAP1, PDE4D, CH507-42P11.8, RP11-436M15.1, TATDN2P2, ZNF331, PTPN1, AC073052.1, ZNF8-ERVK3-1, EGR1, DPRXP1, PHC2, KLF16, B3GNT5, NFKB1, RPS20P22, ETF1P2, SNX32, HELZ2, RARA, NUP98, TBX20, OSM,
NOP16, FJX1, ABL2, PLCG2, ALDH7A1P2, FKRP, MYBBP1A, GPRC5D, HEATR1, MAP3K8, DYRK3, CAPN15, ZNF516, RP11-345I18.1, MB21D2, BCAR1, PVR, CLIP2, CLCF1, FOS, WEE1, LPCAT1, PDE4B, RP11-293A21.2, NOL6,
HIF1A, MEDAG, AMD1, OR52N1, OSMR, WDR4, ITGB8, RP11-415I12.2, ZC3H12A, EEF2, PUM3, AC002366.3, NFATC2, GTF3C1, PNP, METRNL, FBXW4P1, KBTBD11-OT1, RNF122, PLEC, NAV2, TIPARP, SLC19A2, AC010240.2, CCL11,
GMEB2, IPPK, RP11-391L3.5, FLNC, AP004290.1, RP11-571F15.2, SSH1, TNFRSF12A, CDC42EP2, RP11-342F17.1, NEK10, SPHK1, ATP1A1, RP11-367H5.8, EIF4EP1, PIP5K1A, FLNA, KLHL15, RP11-19G24.1, SPSB1, SACK1G, C3orf52, NCS1, ENTPD7, MTHFD1L,
MDN1, MT1M, MARCHF3, TLCD3A, NIP7, RP11-107K17.2, EIF4G1, NAA15, NAB2, RP11-456P18.2, OR52N5, C2CD4A, VASN, NGFR, PRELID1P3, MAK16, RP11-63K6.1, RP11-271C24.3, PTGS1, SIPA1L3, SHISAL1, TSR1, PHRF1, GPSM1, RP11-354B3.1

Transcription factor: MYC (MYC proto-oncogene, bHLH transcription factor)
